Organism: Caenorhabditis elegans
Source: Gene Ontology annotations
Aspect: biological process
Evidence codes: IBA biological aspect of ancestor; IEA electronic annotation; IMP mutant phenotype; ISS sequence or structural similarity

Genes annotated directly (7):
- ZK688.9 (TIP41-like protein): involved in, IBA
- mlst-8 (Target of rapamycin complex subunit lst8): involved in, IEA; ISS; IBA
- ruvb-1 (RuvB-like 1): involved in, IMP PMID:18804378
- rict-1 (RICTOR_N domain-containing protein;Rapamycin-insensitive companion of mTOR domain-containing protein): involved in, IEA
- smg-1 (Serine/threonine-protein kinase smg-1): involved in, IBA
- let-363 (Target of rapamycin homolog): involved in, IMP PMID:18804378; IEA
- ppfr-4 (Serine/threonine-protein phosphatase 4 regulatory subunit ppfr-4): involved in, IBA

Further genes annotated to more specific terms (7):
- sinh-1 (Stress-activated map kinase-interacting protein 1 homolog)
- F28C10.3 (Protein kinase domain-containing protein)
- rsks-1 (Ribosomal protein S6 kinase beta)
- rskn-1 (Putative ribosomal protein S6 kinase alpha-1;Ribosomal protein S6 kinase)
- C16C2.4 (BSD domain-containing protein)
- R04A9.7 (Non-specific serine/threonine protein kinase)
- rskn-2 (Putative ribosomal protein S6 kinase alpha-2;Ribosomal protein S6 kinase)

GO term: TOR signaling
The series of molecular signals mediated by TOR (Target of rapamycin) proteins, members of the phosphoinositide (PI) 3-kinase related kinase (PIKK) family that act as serine/threonine kinases in response to nutrient availability or growth factors.
Identifier: GO:0031929
Synonyms: target of rapamycin signaling pathway; target of rapamycin signalling pathway; TOR signal transduction; TOR signaling pathway; TOR signalling pathway
Parent terms: is a intracellular signal transduction
Child terms with annotated genes: TORC1 signaling (6); TORC2 signaling (4)
